Organism: Saccharomyces cerevisiae S288C
Source: Saccharomyces Genome Database phenotype annotations

Genes whose perturbation gives this phenotype (1):
- YAP1 (DNA-binding transcription factor YAP1): overexpression, classical genetics PMID:8360174; overexpression, classical genetics PMID:1878996

Phenotype: resistance to chemicals: increased (sulfometuron methyl)
Parent terms: is a resistance to chemicals: increased
